Lycodon semicarinatus: curated Gene Ontology annotations
Source: UniProt-GOA
Evidence codes: ISS sequence or structural similarity

NADH dehydrogenase (ubiquinone) activity (molecular function, GO:0008137)
- MT-ND4L (NADH-ubiquinone oxidoreductase chain 4L): enables, ISS

cytochrome-c oxidase activity (molecular function, GO:0004129)
- MT-CO1 (Cytochrome c oxidase subunit 1): enables, ISS
- MT-CO2 (Cytochrome c oxidase subunit 2): enables, ISS
- MT-CO3 (Cytochrome c oxidase subunit 3): enables, ISS

proton channel activity (molecular function, GO:0015252)
- MT-ATP6 (ATP synthase F(0) complex subunit a): enables, ISS

proton motive force-driven ATP synthesis (biological process, GO:0015986)
- MT-ATP6: involved in, ISS

proton transmembrane transport (biological process, GO:1902600)
- MT-ATP6: involved in, ISS

mitochondrial inner membrane (cellular component, GO:0005743)
- MT-CO1: located in, ISS
- MT-CO2: located in, ISS
- MT-CO3: located in, ISS
- MT-CYB (Cytochrome b): located in, ISS

proton-transporting ATP synthase complex (cellular component, GO:0045259)
- MT-ATP6: part of, ISS

respiratory chain complex I (cellular component, GO:0045271)
- MT-ND4L: part of, ISS

respiratory chain complex IV (cellular component, GO:0045277)
- MT-CO1: part of, ISS
- MT-CO2: part of, ISS
- MT-CO3: part of, ISS
